# ZNF835 (zinc finger protein 835)

Organism: Homo sapiens
Source: ChEA3 tissue library, prostate
Content: genes co-expressed with the factor in samples of this tissue

Co-expressed genes (300):
MEFV, CD3G, IL12RB1, MRPS17P1, TMEM266, NR5A2, UPB1, TMEM213, OR7D2, SPMIP5, TNIP3, RP11-15G8.1, MOBP, IZUMO1, TCF23, USHBP1, RP11-2I17.1, ZNF284, ATCAY, LRRC74B, MYO15A, NME6, FFAR2, IDO2, SCRG1,
KCNA7, SLC7A14, KIF6, YWHAQP5, CTCFL, GPR83, FOXL2NB, ZBTB8A, DDX50P1, LAX1, MORN3, RP11-382D8.5, SHE, RPL21P135, MAP3K15, AICDA, BNIP3P28, SLC52A1, AC016712.1, RP11-44F14.1, RPH3A, KCNG4, MPP4, TRIM73, FBXO48,
SCN11A, GSDMA, ZNF843, SLIRP-OT1, FBXW12, E2F3P2, C12orf60, BCL2L14, CRX, ANKRD45, LLNLF-187D8.1, RP5-994D16.11, ZC3H12D, TCEANC, RP11-111M22.2, IZUMO2, NUGGC, PCDHB1, SLC24A4, ZNF713, CHRM5, TMPRSS11B, ADAM29, ASB18, C2orf81,
RASGRP4, RP1-34L19.1, SAG, P2RX5-TAX1BP3, LIN28A, TTC16, CFAP221, GAPDHP72, RIPPLY3, CACNG8, NMNAT1, ALG14, AARD, DNAAF1, RP11-586D19.1, AGBL4, AC083899.1, HECW2, CFAP97D1, SLC28A2, HCAR1, PGBD4, ACTG1P9, DUSP28, CTD-2369P2.10,
GRM6, ACSBG1, CCR4, DRAXIN, FADS6, CYP20A1, AKNAD1, RP5-859M6.1, EIF2S2P5, ABHD1, ZBTB8B, AC008914.1, RHD, TCEANC2, TEDDM1, PDE4C, CTD-2521M24.4, CCDC157, PRSS40A, BEND2, MORN1, CSF2RA, ATP1A4, ACKR2, LRRD1,
C1orf167, SLC26A8, NPFFR1, ZBTB3, CFAP92, GEMIN6, TMEM78, RP11-386I23.1, CCDC158, AMD1P4, ERN2, CTB-167G5.6, ZNF556, FAM106A, CHST6, SLC1A6, ZFP42, ZNF660, RP11-346I3.2, C5AR2, TMEM105, AC012454.4, EFCAB5, CDC20B, METTL6,
ITPRIPL1, TRIM72, SEC14L5, ZNF563, ISLR2, TM4SF20, CCDC27, OPRD1, RP11-229P13.2, CIMIP5, LRRC37A5P, CCNB3P1, AL365202.1, ST8SIA5, ZNF101, CROCCP3, HRH4, INPP5B, SPATA17, RP11-460G11.2, UNC13C, ZNF208, MAS1, SLC36A2, ZBP1,
SWSAP1, NPAP1P2, WDR31, DNAI4, AC010886.2, CNGB1, ACOXL, SYNPO2L, SCN3B, BCAS4, NANOGP1, TMEM234, IARS2P1, GIPR, TIPE3, KCNAB3, RP11-74M13.4, RP11-362F19.2, MTND2P12, HMGB1P8, OTUD6A, ZNF527, CYP3A43, HNRNPA1P68, CYP27C1,
PANO1, STRC, KBTBD12, ZNF619, GJD4, DRC8, RP11-722G7.1, TMEM17, CTC-543D15.1, IL10, NANOG, AK7, CCL28, PKD2L2, AC156455.2, TSLIG3C, NIBAN3, CA14, SLC36A3, RP11-58E21.1, PINLYP, CA6, LRRC2, AP4S1, POU5F1,
ABCB5, HUNK, RFTN2, KLRG1, RP11-503N18.5, GPR37L1, SLC16A4, CCL22, AC004824.1, AC004824.2, LYPD5, ARL11, SLC9B1, HMGB3P9, CD209, OPRM1, TTC34, ZNF570, B3GALT1, MASP2, GVQW1, LDHBP1, RP5-1000K24.2, IRGM, EIF3EP2,
CABP4, ZIM3, CDHR4, UBXN11, VWA5B1, RNFT2, UBE2V2P4, GLB1L, PRSS27, C3orf62, AC004076.7, ARIH2OS, AC009967.3, PKD1L2, TNFRSF9, STMND1, CFAP74, AC008132.13, CA5A, FUT1, TNFSF14, RP5-1065J22.4, BCL2L15, DDX25, RP11-820K3.3,
ZNF169, TLCD3B, TMEM236, ZNF674, DOCK8-AS1, SANBR, RP11-454F8.2, STPG1, VENTXP4, FRRS1L, CTRC, CTSW, GRK7, RP11-201O14.1, RP5-1063M23.3, SIAH3, TEX35, CELA2A, CORIN, PLA2G4C, SFXN5, ASGR1, NKAP, ANGPTL7, CIBAR1P2
